Organism: Homo sapiens
Source: Enrichr library ARCHS4 TFs Coexp
Set type: genes whose expression correlates most with the named gene across public RNA-seq samples
Resource: http://amp.pharm.mssm.edu/archs4

Genes (299):
RPL29P12, L3MBTL2, CLIC4P1, EIF2A, FCRLB, ZNF497, KRT17P1, ADCY4, HOMER2P2, RSPH3, RASSF1, GIMAP4, RALY, DUSP5P1, FDXR, SNHG32, AC022210.2, AC022405.1, CTA-242H14.1, EEF1DP7, NPW, ETHE1, SUSD3, CCNL1, ARF4P1,
PRAF2, SLC25A35, PABPC1P4, ARAF, OSBPL7, DENND1C, PRR5L, CSK, RP11-1060J15.5, MAP1S, RP11-577H5.5, PRR18, DCTN3, SDR39U1, AIF1, SLC66A2, GRAMD1B, RP11-10F11.4, SLC33A2, PSG10P, CD8B, RP11-343C2.9, MESP1, RILPL2, RP11-244J10.1,
AC145212.1, LRRC63, SH3BGRL3, CXorf65, CEACAM21, GS1-44D20.1, NHERF1, DDX11L8, CRYGFP, TBCB, VEZF1P1, LHFPL4, HNRNPA1P12, IL7, CCND3, SLC25A25, NACAP7, RABGGTB, RP1-308E4.1, PHKG2, RP11-137N23.1, COG4, PGM5P4, ATP5MC2P3, GHRL,
YIPF5, USP50, RP11-159H3.1, FTH1P20, POLD4, MAP1LC3BP1, HMGN2P31, HNRNPA1P42, CARD9, DUX4L28, OR7E66P, PITX3, GDPD3, P2RX4, DDX39B, RP1-152L7.8, RP11-288G3.4, RP11-364L4.1, RNF166, PAQR5, RP11-144O23.22, BMS1P12, TMC8, CTB-31N19.4, ESPNP,
PAPOLB, RP11-294C11.4, ARHGDIB, IGHEP2, ANKRD27, COMMD7, BOLA2P2, HNRNPA1P63, TNRC18P1, CD74, TRAV12-2, RP11-158N24.1, RP11-175B9.2, GLI4, OXLD1, DPH6, SPDYE17, P2RY8, ORAI1, CTC-429P9.4, ADHFE1, C3orf86P, ZNF524, VN1R2, RP11-119H12.1,
ISM1, SLC39A8, SH2D3C, HLA-W, TMSB4X, FLT3, CD52, TGIF2-RAB5IF, TMEM175, FCGR2A, CD53, CDK2AP2, TSSC4, VDAC3P1, RAB11B, RPSAP55, MAPK6P4, TLE5, SMIM10, PFN1, ICAM3, CCK, FBXL6, AC004967.7, TBL2,
TRAF3IP3, PARP10, RP11-543P15.1, TBCC, ZNF592, RP5-827C21.1, ACAD9, PIP4P1, CH17-64J14.6, CH17-39B16.2, RP11-183G22.1, SSBP4, SIRPG, RP11-152F13.13, PDLIM2, TCFL5, RPL23AP38, RP11-1166P10.1, CH17-140K24.8, TMEM204, RP11-963H1.1, FXYD4, RPS15AP17, LRWD1, TMEM25,
TGFB1, ERFE, USP4, DUX4L19, ABHD13, CTD-2528L19.4, RP11-529A4.7, SLC38A10, PEX16, GZMOP, DHRS1, HLA-DPB1, TRIM62, RPS2P28, RP1-89D4.1, OR7E109P, OR10AD1, AC010412.1, GLDCP1, RAB27A, IGHV1OR15-1, GET3, AC010091.1, HLA-DRB3, RP11-815J4.7,
CD8B2, PIN1, RP11-528A10.1, LGALS2, LTBP4, MSNP1, CYCS, EOLA1, HLA-DQB1, RP11-423E7.1, CTXN2, NAA80, RP11-521C10.1, S1PR1, MSRB3, RTP4, AMZ2, HSPA8P3, TRAV19, NPM1P34, NOP56, CTD-2647E9.1, CTD-2643K12.1, AP002381.2, FTCDNL1,
TEKT3, LSP1, CTD-2262B20.1, MUS81, NAP1L2, CLUHP10, DNAJB3P, MAD1L1, FAM78A, HPCAL1, SNRPFP1, TREX1, WBP1, PYCR2, NOSIP, MVB12A, ZNF792, RP11-6K23.1, SERPINB1, FABP5P2, RPS27P14, CEACAM4, NPM1P32, C3orf62, RPL7P21,
RPS2P46, GRK4, KCTD5, CTD-2206G10.2, LL0XNC01-16G2.1, CLEC10A, MAP1LC3B2, DNAJB5P1, SLC18A2, FREM3, BCKDK, CH507-216K13.1, GLRXP3, NOC4L, SLED1, PICK1, SEPTIN1, PSME2, DRGX, LGALS14, PHF1, HMGN2P41, TEKT4, SIGIRR, MTG1,
CD3E, AC017083.2, ATP5MGL, SARAF, PTPN22, RP11-829H16.2, CCM2, MGAT4EP, OTOG, ELFN2, TRPC4AP, AP000344.4, ATG4D, CCT5P1, AL161905.1, MAP3K6, POLR2MP1, ATP6V1E1P1, LMTK1, MAP1LC3B, DGCR6L, UQCRFS1P1, AC092933.3, PLEKHF1

Gene list: ZNF575 human tf ARCHS4 coexpression
